protein tyrosine kinase activator activity (GO:0030296)
Homo sapiens, miEAA, GO Annotations indirect mature

microRNAs (282):
hsa-let-7a-5p, hsa-miR-1-3p, hsa-miR-1-5p, hsa-miR-10a-5p, hsa-miR-122-5p, hsa-miR-124-3p, hsa-miR-1253, hsa-miR-125a-3p, hsa-miR-125a-5p, hsa-miR-125b-5p, hsa-miR-126-5p, hsa-miR-1276, hsa-miR-1277-5p, hsa-miR-128-3p, hsa-miR-1285-5p, hsa-miR-1287-3p, hsa-miR-129-1-3p, hsa-miR-129-2-3p, hsa-miR-1301-5p, hsa-miR-1303, hsa-miR-1304-3p, hsa-miR-132-3p, hsa-miR-133a-3p, hsa-miR-133a-5p, hsa-miR-133b,
hsa-miR-134-5p, hsa-miR-135a-5p, hsa-miR-137-3p, hsa-miR-142-3p, hsa-miR-143-3p, hsa-miR-143-5p, hsa-miR-145-5p, hsa-miR-146a-5p, hsa-miR-146b-5p, hsa-miR-155-5p, hsa-miR-15a-5p, hsa-miR-15b-5p, hsa-miR-16-5p, hsa-miR-190a-3p, hsa-miR-190a-5p, hsa-miR-190b-5p, hsa-miR-192-5p, hsa-miR-193b-3p, hsa-miR-195-5p, hsa-miR-199a-5p, hsa-miR-200a-3p, hsa-miR-200b-3p, hsa-miR-200c-3p, hsa-miR-205-5p, hsa-miR-20b-3p,
hsa-miR-21-5p, hsa-miR-2113, hsa-miR-215-5p, hsa-miR-218-5p, hsa-miR-219a-2-3p, hsa-miR-219a-5p, hsa-miR-219b-3p, hsa-miR-22-3p, hsa-miR-223-3p, hsa-miR-223-5p, hsa-miR-224-5p, hsa-miR-2355-3p, hsa-miR-24-3p, hsa-miR-25-3p, hsa-miR-26b-5p, hsa-miR-27a-3p, hsa-miR-27a-5p, hsa-miR-27b-3p, hsa-miR-2861, hsa-miR-298, hsa-miR-301a-5p, hsa-miR-301b-3p, hsa-miR-302a-3p, hsa-miR-302b-3p, hsa-miR-302c-3p,
hsa-miR-302d-3p, hsa-miR-302e, hsa-miR-302f, hsa-miR-30a-5p, hsa-miR-3116, hsa-miR-3118, hsa-miR-3120-3p, hsa-miR-3133, hsa-miR-3137, hsa-miR-3160-3p, hsa-miR-3163, hsa-miR-3164, hsa-miR-3177-5p, hsa-miR-3187-3p, hsa-miR-3190-5p, hsa-miR-32-5p, hsa-miR-320a-3p, hsa-miR-320b, hsa-miR-320c, hsa-miR-323b-3p, hsa-miR-329-3p, hsa-miR-331-3p, hsa-miR-335-5p, hsa-miR-33a-3p, hsa-miR-345-3p,
hsa-miR-34a-5p, hsa-miR-362-3p, hsa-miR-3622b-5p, hsa-miR-363-3p, hsa-miR-367-3p, hsa-miR-3679-3p, hsa-miR-369-3p, hsa-miR-3691-3p, hsa-miR-372-3p, hsa-miR-373-3p, hsa-miR-3908, hsa-miR-3924, hsa-miR-3925-5p, hsa-miR-3941, hsa-miR-3942-5p, hsa-miR-424-5p, hsa-miR-4252, hsa-miR-4257, hsa-miR-4272, hsa-miR-429, hsa-miR-4307, hsa-miR-4311, hsa-miR-4328, hsa-miR-4433b-5p, hsa-miR-4438,
hsa-miR-4446-5p, hsa-miR-4473, hsa-miR-4477a, hsa-miR-448, hsa-miR-4487, hsa-miR-4495, hsa-miR-449b-3p, hsa-miR-4501, hsa-miR-4529-5p, hsa-miR-455-5p, hsa-miR-4646-3p, hsa-miR-4650-3p, hsa-miR-4661-5p, hsa-miR-4687-5p, hsa-miR-4698, hsa-miR-4703-5p, hsa-miR-4719, hsa-miR-4720-3p, hsa-miR-4729, hsa-miR-4732-5p, hsa-miR-4766-3p, hsa-miR-4766-5p, hsa-miR-4773, hsa-miR-4778-5p, hsa-miR-4782-5p,
hsa-miR-4786-5p, hsa-miR-4789-5p, hsa-miR-4793-3p, hsa-miR-4799-5p, hsa-miR-4804-3p, hsa-miR-488-5p, hsa-miR-491-5p, hsa-miR-497-5p, hsa-miR-5008-5p, hsa-miR-500a-3p, hsa-miR-5011-5p, hsa-miR-510-3p, hsa-miR-511-3p, hsa-miR-512-3p, hsa-miR-513b-5p, hsa-miR-516b-5p, hsa-miR-519a-3p, hsa-miR-519b-3p, hsa-miR-519c-3p, hsa-miR-520a-3p, hsa-miR-520b-3p, hsa-miR-520c-3p, hsa-miR-520d-3p, hsa-miR-520e-3p, hsa-miR-520f-3p,
hsa-miR-520f-5p, hsa-miR-542-5p, hsa-miR-548a-5p, hsa-miR-548ab, hsa-miR-548ad-5p, hsa-miR-548ae-5p, hsa-miR-548ak, hsa-miR-548am-5p, hsa-miR-548ap-5p, hsa-miR-548aq-5p, hsa-miR-548ar-5p, hsa-miR-548as-5p, hsa-miR-548au-5p, hsa-miR-548av-5p, hsa-miR-548ay-5p, hsa-miR-548b-5p, hsa-miR-548bb-5p, hsa-miR-548c-5p, hsa-miR-548d-5p, hsa-miR-548e-5p, hsa-miR-548h-5p, hsa-miR-548i, hsa-miR-548j-5p, hsa-miR-548k, hsa-miR-548l,
hsa-miR-548n, hsa-miR-548o-5p, hsa-miR-548p, hsa-miR-548w, hsa-miR-548y, hsa-miR-558, hsa-miR-5589-3p, hsa-miR-559, hsa-miR-5692a, hsa-miR-5692b, hsa-miR-5692c, hsa-miR-5694, hsa-miR-5699-5p, hsa-miR-5701, hsa-miR-5706, hsa-miR-574-3p, hsa-miR-580-3p, hsa-miR-582-3p, hsa-miR-583, hsa-miR-590-3p, hsa-miR-592, hsa-miR-595, hsa-miR-597-5p, hsa-miR-603, hsa-miR-6073,
hsa-miR-6074, hsa-miR-615-3p, hsa-miR-625-3p, hsa-miR-636, hsa-miR-648, hsa-miR-6502-3p, hsa-miR-6502-5p, hsa-miR-6507-3p, hsa-miR-6507-5p, hsa-miR-6512-5p, hsa-miR-6516-3p, hsa-miR-658, hsa-miR-661, hsa-miR-668-3p, hsa-miR-6751-5p, hsa-miR-6752-5p, hsa-miR-676-3p, hsa-miR-6779-3p, hsa-miR-6801-3p, hsa-miR-6803-5p, hsa-miR-6807-5p, hsa-miR-6810-3p, hsa-miR-6815-3p, hsa-miR-6820-3p, hsa-miR-6826-3p,
hsa-miR-6832-5p, hsa-miR-6835-5p, hsa-miR-6838-5p, hsa-miR-6840-3p, hsa-miR-6842-5p, hsa-miR-6847-5p, hsa-miR-6867-5p, hsa-miR-6872-3p, hsa-miR-6890-3p, hsa-miR-7-1-3p, hsa-miR-7-5p, hsa-miR-7109-3p, hsa-miR-7110-5p, hsa-miR-7151-3p, hsa-miR-7703, hsa-miR-7846-3p, hsa-miR-7852-3p, hsa-miR-7976, hsa-miR-8054, hsa-miR-8063, hsa-miR-8064, hsa-miR-8084, hsa-miR-8485, hsa-miR-874-5p, hsa-miR-875-5p,
hsa-miR-892a, hsa-miR-892b, hsa-miR-922, hsa-miR-92a-3p, hsa-miR-92b-3p, hsa-miR-944, hsa-miR-96-3p
